late endosome to lysosome transport
Dictyostelium discoideum, Gene Ontology annotations

The directed movement of substances from late endosome to lysosome.

Identifier: GO:1902774
Parent terms: is a lysosomal transport
Aspect: biological process
Evidence codes: IMP mutant phenotype

Genes annotated directly (1):
- scrA (hypothetical protein): acts upstream of or within, IMP PMID:11683394
